Organism: Homo sapiens
Source: DisGeNET, all sources
Class: Disease or Syndrome

Score below 0.1, mostly text-mined (7):
- MSMB (microseminoprotein beta)
- PSPN (persephin)
- PSPH (phosphoserine phosphatase)
- REG1A (regenerating family member 1 alpha)
- STXBP3 (syntaxin binding protein 3)
- RIDA (reactive intermediate imine deaminase A)
- BPIFA2 (BPI fold containing family A member 2)

Disease: Parkinson Disease, Postencephalitic
UMLS: C0030568
